# hypotrichosis 7

Organism: Homo sapiens
Source: Alliance of Genome Resources disease annotations
Evidence codes: IAGP association of genotype and phenotype

A hypotrichosis that has material basis in a autosomal recessive mutation of the LIPH gene on chromosome 3q27.2.

Associated genes (1):
- LIPH (lipase H): implicated, IAGP

Identifier: DOID:0110704
Synonyms: alopecia universalis congenita, Mari type; Hypotrichosis, Localized, Autosomal Recessive, 2; HYPT7; LAH2; LIPH-RELATED CONDITION; total hypotrichosis, Mari type
Parent terms: is a autosomal recessive disease; is a hypotrichosis; is a alopecia
